Organism: Homo sapiens
Source: Harmonizome
Chemical-gene interactions curated from literature

Aprindine: CAT, DRD1, DRD2, KCNQ1
maraviroc: CCR5
azelastine: ABCB1, HRH1, SLC22A2
  A phthalazine compound having an oxo substituent at the 1-position, a 1-methylazepan-4-yl group at the 2-position and a 4-chlorobenzyl substituent at the 4-position. (Chemical Entities of Biological Interest Ontology, CHEBI_2950)
Cytidine Triphosphate: AHR
5,6-dihydroxy-1-(2-imidazolinyl)tetralin: ADRA2A
S-methylcysteine: MSRA, PAH
troglitazone sulfate: ABCB11
3-(3-chloro-4-methoxyphenyl)-1,1-dimethylurea: IFNG, TNF
N-methyltropan-3-yl 2-(4-bromophenyl)propionate: CHRM4, NGF
Terazosin: ADRA1A, ADRA1B, ADRA1D, BAX, BCL2, CDKN1B
  A piperazine that has formula C19H25N5O4. (Chemical Entities of Biological Interest Ontology, CHEBI_9445)
homosalate: AR, ESR1, GSTP1, PGR
cinnamyl anthranilate: ENPP2, MMP9
  A benzoate ester that has formula C16H15NO2. (Chemical Entities of Biological Interest Ontology, CHEBI_82429)
Mephobarbital: CYP2C19, NR1I2
  A member of the class of barbiturates, the structure of which is that of barbituric acid substituted at N-1 by a methyl group and at C-5 by ethyl and phenyl groups. (Chemical Entities of Biological Interest Ontology, CHEBI_6758)
dynorphin A-(1-11)-NH2, Nalpha-benzylTyr(1)-cyclo(Asp(5)-Dap(8))-: OPRK1
ethinyl estradiol glucuronide: ABCC3
Sodium Cholate: CYP3A4
  A cholate salt that has formula C24H39NaO5. (Chemical Entities of Biological Interest Ontology, CHEBI_26711)
N1-(4-bis(pivaloyloxymethyl)phosphinylbuten-2-yl)thymine: DTYMK
MRS 2211: IL6, P2RY13
1-phenyl-2-hexadecanoylamino-3-pyrrolidino-1-propanol: CDKN1A
Orphenadrine: CYP1A2, CYP2B6, CYP2E1, SLC22A2
  A tertiary amino compound which is the phenyl-o-tolylmethyl ether of 2-(dimethylamino)ethanol. (Chemical Entities of Biological Interest Ontology, CHEBI_7789)
SKF 82957: DRD1
3-(2'-phosphonomethyl(1,1'-biphenyl)-3-yl)alanine: GLRA1
N-(2-chlorophenylpropyl)-1-(3-methoxyphenyl)ethylamine: CASR, NOS3, PTH, SLC20A1, TGFB1
Tinidazole: ABCB11, CYP3A4
  1H-imidazole substituted at C-1 by a (2-ethylsulfonyl)ethyl group, at C-2 by a methyl group and at C-5 by a nitro group. It is used as an antiprotozoal, antibacterial agent. (Chemical Entities of Biological Interest Ontology, CHEBI_63627)
darifenacin: CHRM2, CHRM3
Sodium Hypochlorite: ESR2
3-bromo-7-nitroindazole: NOS1, PRKN, PCNA
3-chloro-4-(dichloromethyl)-5-hydroxy-2(5H)-furanone: HPRT1, TP53
  A butenolide that has formula C5H3Cl3O3. (Chemical Entities of Biological Interest Ontology, CHEBI_82299)
Erythromycin Estolate: ABCB11
  An erythromycin derivative that has formula C40H71NO14.C12H26O4S. (Chemical Entities of Biological Interest Ontology, CHEBI_4846)
cholesteryl oleyl ether: SCARB1

Collection: CTD Gene-Chemical Interactions
